Organism: Homo sapiens
Source: CellMarker 2.0
Tissue: Subcutaneous adipose tissue
Condition: normal

Marker genes (5):
- CD14 (CD14 molecule): experiment (PMID 20531347)
- CTSC (cathepsin C): experiment (PMID 31130283)
- F13A1 (coagulation factor XIII A chain): experiment (PMID 31130283)
- PTPRC (protein tyrosine phosphatase receptor type C): reported as CD45; experiment (PMID 20531347)
- SPP1 (secreted phosphoprotein 1): experiment (PMID 31130283)

Cell type: Macrophage, Subcutaneous adipose tissue
Cell Ontology: CL:0000235
Papers: Dietary intervention-induced weight loss decreases macrophage content in adipose tissue of obese women. International journal of obesity (2005) 2010 (PMID 20531347) | Cell-Type Heterogeneity in Adipose Tissue Is Associated with Complex Traits and Reveals Disease-Relevant Cell-Specific eQTLs. American journal of human genetics 2019 (PMID 31130283)
